Phenotype: increased excitatory postsynaptic current amplitude
Species: Mus musculus
Database: Mouse Genome Informatics, Mammalian Phenotype annotations of single-gene genotypes
Description: increase in the size (height or maximum displacement) of the evoked excitatory postsynaptic current wave
Identifier: MP:0011269
Synonyms: increased excitatory post-synaptic current amplitude
Parent terms: is a abnormal excitatory postsynaptic current amplitude

Genes whose perturbation gives this phenotype (17):
- Syn3 (synapsin III): Syn3<tm1Pggd>/Syn3<tm1Pggd> PMID:12040043
- Gsg1l (GSG1-like): Gsg1l<tm1.2Tern>/Gsg1l<tm1.2Tern> PMID:32697982
- Lrrc4b (leucine rich repeat containing 4B): Lrrc4b<tm1Lex>/Lrrc4b<tm1Lex> PMID:31166939
- Sptbn2 (spectrin beta, non-erythrocytic 2): Sptbn2<tm1Mjac>/Sptbn2<tm1Mjac> PMID:20371805
- Camk4 (calcium/calmodulin-dependent protein kinase IV): Camk4<tm1Arm>/Camk4<tm1Arm> PMID:11069976
- Gpr88 (G-protein coupled receptor 88): Gpr88<tm1.1(cre/GFP)Rpa>/Gpr88<tm1.1(cre/GFP)Rpa> PMID:23064379
- Srr (serine racemase): Srr<tm1.2Jtc>/Srr<+> PMID:19065142
- S1pr2 (sphingosine-1-phosphate receptor 2): S1pr2<tm1Ajml>/S1pr2<tm1Ajml> PMID:11553273
- Cltb (clathrin light chain B): Cltb<tm1(KOMP)Vlcg>/Cltb<tm1(KOMP)Vlcg> PMID:32907943
- Eif4ebp2 (eukaryotic translation initiation factor 4E binding protein 2): Eif4ebp2<tm1Klan>/Eif4ebp2<tm1Klan> PMID:23172145
- Gabrb3 (GABRB3, gamma-aminobutyric acid type A receptor subunit beta 3): Gabrb3<tm2.1Uru>/Gabrb3<tm2.1Uru> PMID:26627235
- Dgkg (diacylglycerol kinase, gamma): Dgkg<tm1Yash>/Dgkg<tm1Yash> PMID:32033984
- Slc17a6 (solute carrier family 17 (sodium-dependent inorganic phosphate cotransporter), member 6): Slc17a6<tm1Lex>/Slc17a6<tm1Lex> PMID:17108179
- Nlgn3 (neuroligin 3): Nlgn3<tm1Rhn>/Y PMID:22983708
- Scamp5 (secretory carrier membrane protein 5): Scamp5<tm1Smoc>/Scamp5<tm1Smoc> PMID:32020363
- Cacna1a (calcium channel, voltage-dependent, P/Q type, alpha 1A subunit): Cacna1a<tm1Lory>/Cacna1a<+> PMID:28688851
- Pclo (piccolo (presynaptic cytomatrix protein)): Pclo<tm1.1Mver>/Pclo<tm1.1Mver> PMID:26045179
